Organism: Homo sapiens
Source: miEAA, miRTarBase mature

microRNAs (1):
- hsa-miR-20a-5p

microRNA set: Vegfa
